pontocerebellar hypoplasia type 10
Mus musculus, Rat Genome Database disease ontology annotations

A pontocerebellar hypoplasia that is characterized by severe developmental delays, progressive microcephaly, spasticity and seizure, has material basis in autosomal recessive inheritance of mutation in the CLP1 gene.

Identifier: DOID:0060279
Synonyms: PCH10
Parent terms: is a pontocerebellar hypoplasia
Evidence codes: IAGP association of genotype and phenotype; ISO sequence orthology

Genes annotated directly (1):
- Clp1 (CLP1, cleavage and polyadenylation factor I subunit): IAGP from MouseDO; ISO from OMIM; ISO from ClinVar PMID:25741868
